microRNA: mmu-miR-3065-5p
Species: Mus musculus
Database: DIANA-TarBase v9

Targets supported by HITS-CLIP (268):
1810055G02Rik, Aars1, Abcb7, Acox1, Acsl1, Acsl5, Adar, Adh1, Ahctf1, Akap1, Akap13, Akirin2, Alb, Aldh6a1, Aldob, Ankrd17, Anxa6, Ap4s1, Apc, Apmap, Apob, Arcn1, Arpp19, Atg7, Atp1b1,
Atp5f1b, Atp6v0a2, Atxn7l3, Baat, Bbox1, Bbs7, Birc6, Bltp3a, Bmpr2, Brd4, Bsg, Ca3, Caprin1, Cdc42, Clcf1, Clcn3, Cltc, Col4a1, Copa, Copb1, Cops4, Cpeb2, Cpeb3, Cpeb4, Crp,
Ctsc, Ctsd, Ctsl, Dapk1, Dars2, Dbt, Dcaf1, Ddx3x, Ddx42, Ddx50, Dennd5b, Depdc5, Dnajc13, Dpyd, Dstyk, Dusp1, Dynll2, Echs1, Eif2b1, Eif4a2, Eif4b, Elovl2, Eml4, Eng, Ephb4,
Ern1, Esam, Esr1, Ets1, F2, F9, Fbxl3, Fga, Foxo3, G3bp2, Ganab, Garem1, Gatad2a, Gclc, Gfpt1, Gfra1, Ggcx, Glb1, Glg1, Gltpd2, Gpc4, Gpd2, Gramd1c, Gsk3b, Gstt1,
Hacd3, Hadha, Hagh, Hdhd2, Hdlbp, Hmmr, Hnrnpa2b1, Hnrnpab, Hnrnph2, Hsd17b4, Hsd3b3, Hsf2, Hspa9, Ica1, Ift20, Il4ra, Il6ra, Ipo5, Ipo7, Irf2bp2, Ivns1abp, Jak1, Kctd5, Kdm6a, Klf10,
Klhl11, Larp1, Lbr, Lrrc58, Ly6e, Ly86, Map2k7, Map3k5, Mapk14, Mbnl1, Mdh1, Mif4gd, Mindy2, Mlec, Mthfd1l, Nat8f2, Nbr1, Ncoa3, Ndufs1, Nek2, Nfia, Nfib, Nfix, Nr1h3, Nsun4,
Oat, Orc4, Osbp, Osbpl11, P4hb, Pank1, Pck1, Pdcd6ip, Pdxdc1, Pgcka1, Pgm5, Phka2, Pitpnm2, Pkd1, Pkp2, Plekho2, Plg, Ppp1cb, Ppp3ca, Prkar1a, Prkd3, Prkdc, Prmt2ip, Prox1, Prps1l3,
Psmd1, Psmd5, Ptp4a2, Pygl, Pzp2, Qser1, Rab1a, Rac1, Ranbp6, Rap1b, Rassf3, Rbm33, Rbm39, Retsat, Rfx1, Rhob, Rnf111, Rnf213, Rwdd4a, Sardh, Sdf2, Sec24a, Sec24c, Sec24d, Sel1l,
Selenot, Serinc3, Serpinf1, Sf1, Sf3b1, Sgk1, Slc16a2, Slc25a3, Slc30a1, Slc4a7, Slc7a2, Smg8, Snx18, Snx8, Sorbs2, Sppl2a, Srpk2, Ssh1, St3gal5, Stard4, Supt16, Surf4, Sypl1, Tab2, Tbcel,
Tdo2, Tex2, Tlcd4, Tm9sf1, Tm9sf3, Tmed7, Tmem123, Tmem59, Tnrc6b, Tram1, Trip12, Trp53inp2, Trpc4ap, Tut4, Txn2, Txndc15, Tymp, Ube2k, Ube2l3, Ube2w, Ubl3, Ubr2, Ugcg, Ugt2b1, Upp2,
Urad, Usp24, Usp25, Usp34, Vma21, Vps26a, Vwa8, Wdfy3, Wdr26, Wwtr1, Ythdf1, Zbtb20, Zdhhc13, Zfp326, Zfp36l1, Zfp445, Zfp81, Zfp830
